# endosome membrane tubulation

Organism: Rattus norvegicus
Source: Gene Ontology annotations
Aspect: biological process
Evidence codes: IEA electronic annotation; ISO sequence orthology

A membrane tubulation process occurring in an endosome membrane.

Genes annotated directly (5):
- Coro1c (coronin 1C): involved in, IEA; ISO
- Snx1 (sorting nexin 1): involved in, IEA; ISO
- Snx5 (sorting nexin 5): involved in, IEA; ISO
- Micall2 (MICAL-like 2): involved in, ISO
- Tmcc1 (transmembrane and coiled-coil domain family 1): involved in, ISO

Identifier: GO:0097750
Synonyms: endosomal membrane tubulation
Parent terms: is a endosome organization; is a membrane tubulation
